# Adrenal Hyperplasia Type 5 or Congenital Adrenal Hyperplasia Due to 17 alpha-Hydroxylase Deficiency

Organism: Rattus norvegicus
Source: SMPDB, Enrichment Map gene sets
Note: members projected from human orthologs

Genes (10):
Cyp17a1, Cyp11a1, Akr1d1, Cyp21a1, Cyp11b2, Cyp11b3, Hsd11b2, Hsd3b1, Hsd11b1, Akr1c1

Identifier: SMP0000372
